# Inh L5-6 Sst Klhl1 (id:334)

Organism: Homo sapiens
Source: Enrichr library HuBMAP ASCT plus B augmented w RNAseq Coexpression
Set type: marker genes of a cell type
Resource: https://hubmapconsortium.github.io/ccf-asct-reporter/

Genes (100):
- GPM6A (glycoprotein M6A)
- COL9A1 (collagen type IX alpha 1 chain)
- DGKK (diacylglycerol kinase kappa)
- SORCS3 (sortilin related VPS10 domain containing receptor 3)
- RAB3C (RAB3C, member RAS oncogene family)
- ADCYAP1R1 (ADCYAP receptor type I)
- ASXL3 (ASXL transcriptional regulator 3)
- TMEM229A (transmembrane protein 229A)
- BEND4 (BEN domain containing 4)
- PCDH8 (protocadherin 8)
- MTTP (microsomal triglyceride transfer protein)
- LRRTM1 (leucine rich repeat transmembrane neuronal 1)
- ELAVL4 (ELAV like RNA binding protein 4)
- SCN3A (sodium voltage-gated channel alpha subunit 3)
- BTBD17 (BTB domain containing 17)
- KHDRBS2 (KH RNA binding domain containing, signal transduction associated 2)
- CHRNA4 (cholinergic receptor nicotinic alpha 4 subunit)
- SEMA6A (semaphorin 6A)
- CHGA (chromogranin A)
- NRXN1 (neurexin 1)
- B3GAT1 (beta-1,3-glucuronyltransferase 1)
- MGAT3 (beta-1,4-mannosyl-glycoprotein 4-beta-N-acetylglucosaminyltransferase)
- CLVS2 (clavesin 2)
- SLC17A8 (solute carrier family 17 member 8)
- KCNH8 (potassium voltage-gated channel subfamily H member 8)
- OLFM3 (olfactomedin 3)
- KCNA2 (potassium voltage-gated channel subfamily A member 2)
- CUX2 (cut like homeobox 2)
- KCNH7 (potassium voltage-gated channel subfamily H member 7)
- CELF3 (CUGBP Elav-like family member 3)
- GNAZ (G protein subunit alpha z)
- KLHL14 (kelch like family member 14)
- XKR7 (XK related 7)
- SOX5 (SRY-box transcription factor 5)
- GRID2 (glutamate ionotropic receptor delta type subunit 2)
- ST8SIA3 (ST8 alpha-N-acetyl-neuraminide alpha-2,8-sialyltransferase 3)
- CPLX2 (complexin 2)
- CADPS (calcium dependent secretion activator)
- GRIK3 (glutamate ionotropic receptor kainate type subunit 3)
- SEZ6L (seizure related 6 homolog like)
- KLHDC8A (kelch domain containing 8A)
- FXYD6 (FXYD domain containing ion transport regulator 6)
- SLC17A6 (solute carrier family 17 member 6)
- LRRC55 (leucine rich repeat containing 55)
- SERTM1 (serine rich and transmembrane domain containing 1)
- SST (somatostatin)
- DTX1 (deltex E3 ubiquitin ligase 1)
- MYO3A (myosin IIIA)
- TMEM200C (transmembrane protein 200C)
- KCNIP1 (potassium voltage-gated channel interacting protein 1)
- ACTL6B (actin like 6B)
- NEUROD4 (neuronal differentiation 4)
- RIMBP2 (RIMS binding protein 2)
- ELAVL3 (ELAV like RNA binding protein 3)
- ABAT (4-aminobutyrate aminotransferase)
- PAK5 (p21 (RAC1) activated kinase 5)
- CTNNA2 (catenin alpha 2)
- NELL1 (neural EGFL like 1)
- GALNT8 (polypeptide N-acetylgalactosaminyltransferase 8)
- PLPPR1 (phospholipid phosphatase related 1)
- ADGRB3 (adhesion G protein-coupled receptor B3)
- SLC35F1 (solute carrier family 35 member F1)
- SLAIN1 (SLAIN family member 1)
- GRM8 (glutamate metabotropic receptor 8)
- NELL2 (neural EGFL like 2)
- CNTN4 (contactin 4)
- TMEM132D (transmembrane protein 132D)
- TOX3 (TOX high mobility group box family member 3)
- CACNA1E (calcium voltage-gated channel subunit alpha1 E)
- CNTNAP2 (contactin associated protein 2)
- LHFPL3 (LHFPL tetraspan subfamily member 3)
- NCAN (neurocan)
- DACH1 (dachshund family transcription factor 1)
- PHYHIPL (phytanoyl-CoA 2-hydroxylase interacting protein like)
- LIX1 (limb and CNS expressed 1)
- DAB1 (DAB adaptor protein 1)
- CNR1 (cannabinoid receptor 1)
- SHD (Src homology 2 domain containing transforming protein D)
- STMN2 (stathmin 2)
- RGS8 (regulator of G protein signaling 8)
- TRAPPC13P1 (trafficking protein particle complex 13 pseudogene 1)
- TMEM196 (transmembrane protein 196)
- JPH4 (junctophilin 4)
- KIF5C (kinesin family member 5C)
- GRIA4 (glutamate ionotropic receptor AMPA type subunit 4)
- DCX (doublecortin)
- CRB2 (crumbs cell polarity complex component 2)
- DOK6 (docking protein 6)
- IGDCC3 (immunoglobulin superfamily DCC subclass member 3)
- KCNB2 (potassium voltage-gated channel subfamily B member 2)
- BEND5 (BEN domain containing 5)
- UNC5D (unc-5 netrin receptor D)
- SEMA5B (semaphorin 5B)
- ZCCHC12 (zinc finger CCHC-type containing 12)
- JAKMIP2 (janus kinase and microtubule interacting protein 2)
- NOL4 (nucleolar protein 4)
- FREM1 (FRAS1 related extracellular matrix 1)
- NCAM1 (neural cell adhesion molecule 1)
- CACNG5 (calcium voltage-gated channel auxiliary subunit gamma 5)
- TAC1 (tachykinin precursor 1)
